Organism: Homo sapiens
Source: miEAA, miRTarBase mature

microRNAs (1):
hsa-miR-182-5p

microRNA set: CENPS
